Curated Gene Ontology annotations of one organism
Evidence codes: ISS sequence or structural similarity

nucleus (cellular component, GO:0005634)
- PCNA (DNA sliding clamp PCNA): located in, ISS

Organism: Sarcophaga crassipalpis
